Organism: Homo sapiens
Source: Harmonizome dataset GO Biological Process Annotations 2015
Set type: biological process

Genes (33):
- ANO7 (anoctamin 7)
- ANO3 (anoctamin 3)
- ATP8A2 (ATPase phospholipid transporting 8A2)
- P2RX7 (purinergic receptor P2X 7)
- ATP9A (ATPase phospholipid transporting 9A)
- ATP11C (ATPase phospholipid transporting 11C (ATP11C blood group))
- ABCA4 (ATP binding cassette subfamily A member 4)
- ATP11B (ATPase phospholipid transporting 11B (putative))
- ANO4 (anoctamin 4)
- ATP8B1 (ATPase phospholipid transporting 8B1)
- ATP8A1 (ATPase phospholipid transporting 8A1)
- PLSCR1 (phospholipid scramblase 1)
- ATP8B4 (ATPase phospholipid transporting 8B4 (putative))
- CDC50A (cell division cycle 50 P4-ATPase accessory subunit A)
- ANO6 (anoctamin 6)
- ATP11A (ATPase phospholipid transporting 11A)
- ATP9B (ATPase phospholipid transporting 9B)
- ATP10B (ATPase phospholipid transporting 10B (putative))
- PLSCR3 (phospholipid scramblase 3)
- ABCA7 (ATP binding cassette subfamily A member 7)
- PRELID1 (PRELI domain containing 1)
- RFT1 (RFT1 glycolipid translocator homolog)
- ANO9 (anoctamin 9)
- PLSCR2 (phospholipid scramblase 2)
- ABCA1 (ATP binding cassette subfamily A member 1)
- ATP8B2 (ATPase phospholipid transporting 8B2)
- ATP10A (ATPase phospholipid transporting 10A (putative))
- ATP8B3 (ATPase phospholipid transporting 8B3)
- PLSCR4 (phospholipid scramblase 4)
- TRIAP1 (TP53 regulated inhibitor of apoptosis 1)
- ATP10D (ATPase phospholipid transporting 10D (putative))
- KCNN4 (potassium calcium-activated channel subfamily N member 4)
- XKR8 (XK related 8)

Gene set: regulation of membrane lipid distribution
Any process that modulates the proportions or spatial arrangement of lipids in a cellular membrane. (Gene Ontology, GO_0097035)
Link: http://amigo.geneontology.org/amigo/term/GO:0097035
